# splenic sequestration

Organism: Homo sapiens
Source: Harmonizome dataset DISEASES Text-mining Gene-Disease Association Evidence Scores
Set type: disease
Association: gene-disease associations from automated text-mining of biomedical literature
Measurement: association by text-mining

Genes (27):
THPO, GBA2, KRT84, BCAM, HBB, CYGB, ANK1, HBD, G6PD, ITGA2B, SPTB, NAAA, SPTA1, HBA1, HBA2, HBE1, F3, GPI, IRF6, SCN2A, F2, DNM2, MPL, IL3, CD4,
GBA1, CXCL10
